Sleepy facial expression
Homo sapiens, Human Phenotype Ontology gene annotations

Identifier: HP:0005335
Synonyms: Somnolent facial expression
Parent terms: is a Disturbance of facial expression

Genes with this phenotype in their diseases (3):
- DNM2 (dynamin 2): autosomal dominant centronuclear myopathy (OMIM:160150)
- MTMR14 (myotubularin related protein 14): autosomal dominant centronuclear myopathy (OMIM:160150)
- PMP22 (peripheral myelin protein 22): Acute inflammatory demyelinating polyradiculoneuropathy (ORPHA:98916, frequent)
